Disease: common variable immunodeficiency 1
Species: Mus musculus
Database: Alliance of Genome Resources disease annotations
Description: A common variable immunodeficiency that has material basis in homozygous mutation in the ICOS gene on chromosome 2q33.
Identifier: DOID:0081144
Synonyms: ANTIBODY DEFICIENCY DUE TO ICOS DEFECT; CVID1
Parent terms: is a autosomal recessive disease; is a common variable immunodeficiency
Evidence codes: IEA electronic annotation

Associated genes (1):
- Icos (inducible T cell co-stimulator): implicated via orthology, IEA based on ICOS (Hsa)
